# CXCR4 chemokine receptor binding

Organism: Bos taurus
Source: Gene Ontology annotations
Aspect: molecular function
Evidence codes: IBA biological aspect of ancestor

Binding to a CXCR4 chemokine receptor.

Genes annotated directly (1):
- TFF2 (trefoil factor 2): enables, IBA

Identifier: GO:0031723
Synonyms: stromal cell-derived factor 1 receptor binding
Parent terms: is a CXCR chemokine receptor binding
